Organism: Homo sapiens
Source: Harmonizome dataset GO Biological Process Annotations 2015
Set type: biological process

Genes (302):
AKAP6, ANP32B, NUP153, UBASH3B, CACNA1C, DNAJC13, TACC3, G3BP2, CDC50A, SORL1, PINK1, IGF1, CAV1, KHDRBS1, PKD2, P2RX7, P2RX5, IER3, HAX1, CD27, NOS1, FAF1, MAPK1, PTGS2, BCL2,
MED1, CDK1, SFN, IL10, SNX3, PKIA, TLR2, CYLD, CORO1A, BAMBI, HYAL2, F2, TEK, WWTR1, KPNA1, CXCL11, RINT1, ANK2, ZIC1, TRPC1, TNFRSF1A, PKD1, SUPT6H, NCBP2, CASQ1,
UACA, CAPN3, ATG5, IL23A, XPO4, ADCYAP1R1, PML, NLRP3, STING1, PPP1R12A, CASQ2, SEC24B, TGFB1, IFI27, PBLD, MAPK14, MXI1, IL1B, SNCA, GLI3, BAX, DACT3, IPO5, PRKN, LRRK2,
PDPK1, IL13, IWS1, DAB2, ABL1, F2R, PTK2B, PDE2A, YIPF5, CDH1, THY1, GSTM2, TLR7, SMAD3, CAMK2D, SREBF1, PPM1A, TGFBR1, IL18, P2RX2, USE1, XPO1, BARD1, CYBA, SIRT1,
DACT1, IL18R1, CD36, RNF139, SMAD4, OGA, CCL19, UBR5, SFRP2, SLC8A1, TRPC3, MS4A2, PTPN23, DRD1, RAPGEF3, ATP1A2, PTPN6, PRKACA, NPSR1, JAK2, NF1, RBM4, EPO, CD19, PDE4D,
THOC5, AXIN2, CXCL10, MAPK7, GOPC, LYN, CDK5, MAP2K2, SNX12, SRI, ACSL3, CNST, PARK7, EGFR, MDM2, OGG1, NUDT4, ZPR1, HDAC3, CXCL9, KANK1, PARP1, MAP2K1, TRDN, P2RX4,
TONSL, SPHK1, PLCG1, CDKN1A, PARP10, PIK3R2, UHMK1, RAB23, FKBP1B, PRDX1, PKDCC, MX2, DYRK2, BMPR1A, FKBP1A, DIAPH1, EDAR, FZD1, GPER1, C1QTNF3, TNF, GREM1, AXIN1, TNFSF14, RIGI,
VAMP4, CLIC2, SMO, EDA, HSP90AB1, RHOA, PIK3R1, VAMP7, NFKBIA, SETD2, DMD, NFKBIL1, JUP, MBTPS1, BDKRB1, EDNRA, MDFIC, GSTO1, LITAF, TRIP6, TLR3, CABP1, PTPN14, HRC, CEMIP,
EGF, RYR2, PSMD10, EMD, PARL, TXN, ERBB4, TRIM28, ANGPT1, VPS35, TPR, FCRL5, PKIG, PPP3R1, TLR9, LYPLAL1, CHERP, RBPMS, APC2, LEP, NLRP12, RAB21, THRA, SFRP5, CHP1,
NGF, SEC16B, PLA2G1B, SEMA5A, STX18, PPM1B, FLNA, F2RL3, CCDC22, SCFD1, SLC9A1, CSF3, DNAJC27, CAMK1, PDCD5, TBC1D20, SNAPIN, TCF7L2, AAAS, DMAP1, CSK, SAR1A, NFKBIE, SLC51B, P2RX3,
GCC2, GAS1, ZC3H3, GAS6, ATP5IF1, DAB2IP, FZD7, RBCK1, SOX4, BMP4, GNAQ, TBC1D10C, CDC50B, INPP4B, GSK3B, SHH, SUFU, CHP2, MTMR2, CAMK4, DHRS7C, PPP3CA, FBXW11, SRC, NODAL,
SNAI2, NEDD4, BCL3, XCL1, LYPLA1, ECT2, TLR4, WNT3A, PPP3CB, MTOR, LACRT, BMP7, IL6, FAM89B, MAPK3, IL12B, AGTR2, TGFB3, PLN, MAVS, APOD, INSIG1, MDFI, PTPN11, SP100,
BAK1, RANGAP1

Set: regulation of cytoplasmic transport
Any process that modulates the frequency, rate or extent of cytoplasmic transport. (Gene Ontology, GO_1903649)
Link: http://amigo.geneontology.org/amigo/term/GO:1903649
